Panel: Cataract
Organism: Homo sapiens
Source: PanelApp Australia gene panels (green: diagnostic grade; amber: borderline; red: low evidence)
This panel contains genes that cause conditions with cataract as a feature, and was created by merging the panels developed by VCGS and RMH. Cataracts due to monogenic conditions are often present at birth or appear in childhood or young adulthood. The lens alone may be involved, or lens opacities may be associated with other ocular anomalies, such as microphthalmia, aniridia, or other anterior chamber developmental anomalies. Cataracts may also be part of multisystem genetic disorders such as syndromes or metabolic conditions. This panel has been compared against the Genomics England/NHS GMS panel Bilateral congenital or childhood onset cataracts (Version 7.5) on 29/12/2025 with all discrepancies reviewed.
Parent terms: is a Ophthalmological disorders

Genes on the panel (258):
- GALM: green, (biallelic; galactosaemia; type IV galactosaemia) PMID:30451973 PMID:30910422
- STXBP2: red, (biallelic; Hemophagocytic lymphohistiocytosis, familial, 5 MIM#613101)
- HYCC1: green, (biallelic; Leukodystrophy, hypomyelinating, 5, MIM#610532)
- IL10: red, (unknown)
- TRPM3: amber, (monoallelic; Cataract 50 with or without glaucoma, MIM#620253) PMID:25090642 PMID:33484482
- TKFC: amber, (biallelic; Triokinase and FMN cyclase deficiency syndrome, MIM#618805; Developmental delay) PMID:32004446
- ESCO2: amber, (biallelic; Craniofacial abnormalities; Developmental Delay) PMID:19574259
- LEMD2: amber, (biallelic; Cataract 46, juvenile-onset, OMIM# 212500) PMID:31061923 PMID:26788539
- MFRP: amber, (biallelic; Microphthalmia, isolated 5, MIM#	611040) PMID:36605040
- PXDN: green, (biallelic; Anterior segment dysgenesis 7, with sclerocornea, MIM# 269400) PMID:21907015 PMID:24939590
- HTRA2: green, (biallelic; 3-methylglutaconic aciduria type VIII (617248)) PMID:27208207
- CRYGA (crystallin gamma A): red, (monoallelic) PMID:30450742 PMID:28839118
- SIL1: green, (biallelic; Marinesco-Sjogren syndrome (MIM#248800)) PMID:16282977 PMID:24176978
- NOD2: green, (monoallelic; Blau syndrome, MIM#	186580) PMID:38180755
- POMT1: amber, (unknown)
- PEX16: green, (biallelic; Peroxisome biogenesis disorder 8A (Zellweger) MIM#614876)
- COL4A2: amber, (monoallelic; Cataract (MONDO:0005129), COL4A2-related) PMID:24203695
- OPA3: green, (monoallelic; Optic atrophy 3 with cataract, MIM#165300) PMID:39166438 PMID:25159689
- FAR1: green, (both monoallelic and biallelic; Cataracts, spastic paraparesis, and speech delay, MIM#619338; Peroxisomal fatty acyl-CoA reductase 1 disorder, MIM# 616154) PMID:33239752 PMID:25439727
- ALG8: green, (biallelic; Congenital disorder of glycosylation, type Ih, MIM#	608104) PMID:39792033 PMID:26066342
- TAPT1: red, (biallelic; Osteochondrodysplasia, complex lethal, Symoens-Barnes-Gistelinck type (MIM#616897)) PMID:36697720 PMID:36652330
- COPB1: green, (biallelic; Baralle-Macken syndrome, MIM#	619255) PMID:33632302 PMID:40396222
- XIAP: red, (unknown)
- PISD: green, (biallelic) PMID:31263216 PMID:30858161
- MT-TG: green, (mitochondrial; Mitochondrial disease (MONDO:0044970), MT-TG-related) PMID:8079988 PMID:9199564
- FTL: green, (monoallelic; Hyperferritinemia-cataract syndrome, MIM# 600886)
- KAT2B (lysine acetyltransferase 2B): red, (biallelic; cataract MONDO:0005129, KAT2B-related) PMID:39366742
- CRYGD: green, (monoallelic; Cataract 4, multiple types, MIM# 115700) PMID:9927684 PMID:10915766
- CYP27A1: green, (biallelic; Cerebrotendinous xanthomatosis MIM#213700) PMID:2019602
- MIP: green, (monoallelic; Cataract 15, multiple types, MIM# 615274) PMID:10802646 PMID:16564824
- GFER: green, (biallelic; Myopathy, mitochondrial progressive, with congenital cataract, hearing loss, and developmental delay MIM#613076) PMID:19409522 PMID:25269795
- NCF1: red, (biallelic; Chronic granulomatous disease due to deficiency of NCF-1 MIM#233700)
- PGRMC1: amber, (x-linked; Isolated paediatric cataract) PMID:33867527 PMID:23783460
- JAM3: green, (biallelic; Hemorrhagic destruction of the brain, subependymal calcification, and cataracts, MIM# 613730) PMID:23255084 PMID:21109224
- ZBTB11: green, (biallelic; Intellectual developmental disorder, autosomal recessive 69, MIM#	618383) PMID:38899514
- SREBF1: green, (monoallelic; Mucoepithelial dysplasia, hereditary, MIM#158310) PMID:31790666 PMID:32902915
- PIK3C2A: green, (biallelic; Oculoskeletodental syndrome, MIM# 618440) PMID:31034465
- CRYGC: green, (monoallelic; Cataract 2, multiple types, MIM# 604307) PMID:10521291 PMID:10914683
- COG4: green, (both monoallelic and biallelic; Saul-Wilson syndrome, OMIM #618150; Congenital disorder of glycosylation, type IIj, OMIM #613489) PMID:31949312 PMID:30290151
- COL2A1: green, (monoallelic; Collagenopathy type 2 alpha 1, MONDO:0022800)
- LCAT: amber, (biallelic)
- ERCC2: green, (biallelic; Cerebrooculofacioskeletal syndrome 2, MIM# 610756)
- FKTN: amber, (biallelic; Limb Girdle Muscular Dystrophy with No Mental Retardation; Congenital Cataract) PMID:18177472 PMID:17878207
- AICDA: red, (unknown; Immunodeficiency with hyper-IgM, type 2	605258) PMID:11007475 PMID:27789066
- COL11A1: green, (monoallelic; Marshall syndrome (MIM#154780); Stickler syndrome, type II (MIM#604841))
- TOR1AIP1: green, (biallelic; Syndromic disease, MONDO:0002254, TOR1AIP1-related) PMID:32055997 PMID:30723199
- MAFA: amber, (monoallelic; Insulinomatosis and diabetes mellitus, MIM#	147630) PMID:29339498
- IL10RB: red, (biallelic; Inflammatory bowel disease 25, early onset (612567))
- PEX1: green, (biallelic; Peroxisome biogenesis disorder 1A (Zellweger) (MIM#214100))
- ICOS: red, (biallelic; Common variable immunodeficiency 1 (604558))
- EXD3: red, (monoallelic; Cataract, MONDO:0005129, EXD3-related) PMID:37396523
- RAG2: red, (unknown)
- MED27: green, (biallelic; Neurodevelopmental disorder with spasticity, cataracts, and cerebellar hypoplasia, MIM# 619286) PMID:33443317
- CHD7: amber, (monoallelic; CHARGE syndrome, MIM#	214800) PMID:38597178 PMID:32436650
- PEX5: green, (biallelic; Peroxisome biogenesis disorder 2A (Zellweger) (MIM#214110))
- GBF1: red, (monoallelic; autosomal dominant cataract MONDO:0022672, GBF1-related) PMID:39110251
- SLC33A1: green, (biallelic; Congenital cataracts, hearing loss, and neurodegeneration, MIM# 614482) PMID:31194315
- AGPS: green, (biallelic; Rhizomelic chondrodysplasia punctata, type 3, MIM# 600121) PMID:9553082 PMID:8611652
- P3H2: green, (biallelic; Myopia, high, with cataract and vitreoretinal degeneration - MIM#614292) PMID:21885030 PMID:24172257
- PAX6 (paired box 6): green, (monoallelic; PAX6-related ocular dysgenesis MONDO:0800183) PMID:31700164 PMID:30986449
- RNH1: red, (biallelic; Neurodevelopmental disorder, MONDO:0700092, RNH1-related)
- ATAD3A: green, (biallelic; Pontocerebellar hypoplasia, hypotonia, and respiratory insufficiency syndrome, neonatal lethal, MIM#	618810) PMID:33845882 PMID:32607449
- IKBKG: amber, (x-linked; Incontinentia pigmenti (308300); / Ectodermal dysplasia and immunodeficiency 1 (300291)) PMID:22564885 PMID:12975158
- DNA2: amber, (biallelic; Rothmund-Thomson syndrome, type 4, MIM# 620819)
- SEC23A: amber, (both monoallelic and biallelic; Craniolenticulosutural dysplasia, MIM#	607812) PMID:38275611 PMID:37828500
- VSX2: green, (biallelic; Microphthalmia with coloboma 3, MIM# 610092) PMID:15257456 PMID:17661825
- PITX3: green, (monoallelic; Anterior segment dysgenesis 1, multiple subtypes, MIM# 107250 Cataract 11, multiple types, MIM# 610623)
- LIM2: green, (both monoallelic and biallelic; Cataract 19, multiple types, MIM# 615277) PMID:7814360 PMID:11917274
- COL4A1: green, (monoallelic; COL4A1-related disorder MONDO:0800461)
- PEX10: green, (biallelic; Peroxisome biogenesis disorder 6A (Zellweger) MIM#614870)
- ELP4: green, (monoallelic; ocular dysgenesis caused by defects in PAX6 regulation MONDO:0700246) PMID:24290376 PMID:17679951
- SRD5A3: green, (biallelic; Kahrizi syndrome, MIM#	612713) PMID:34925443
- SPAG9: red, (biallelic; Neurodevelopmental disorder, MONDO:0700092, SPAG9-related) PMID:39846792
- ZNF526: green, (biallelic; Dentici-Novelli neurodevelopmental syndrome, MIM# 619877) PMID:21937992 PMID:25558065
- ERCC3: green, (biallelic; Xeroderma pigmentosum, group B, MIM# 610651)
- PEX11B: green, (biallelic; Peroxisome biogenesis disorder 14B - MIM#614920) PMID:38423277
- CRYBA4: green, (monoallelic; Cataract 23, MIM# 610425) PMID:16960806 PMID:16960806
- SKIC2: red, (unknown)
- GALT: green, (biallelic; Galactosaemia, MIM# 230400)
- GJA1: red, (biallelic; Oculodentodigital dysplasia, autosomal recessive, MIM# 257850)
- PEX6 (peroxisomal biogenesis factor 6): green, (biallelic; Peroxisome biogenesis disorder 4A (Zellweger) (MIM#614862))
- SKIC3: red, (unknown)
- ZAP70: red, (unknown)
- NCF2: red, (unknown)
- GTF2H5: green, (biallelic; Trichothiodystrophy 3, photosensitive (MIM# 616395))
- MAN2B1: green, (biallelic; Mannosidosis, alpha-, types I and II, MIM# 248500; MONDO:0009561) PMID:18651971 PMID:9158146
- TRAPPC11: green, (biallelic; Muscular dystrophy, limb-girdle, autosomal recessive 18, MIM#	615356) PMID:34648194 PMID:26322222
- XYLT2: green, (biallelic; Spondyloocular syndrome, MIM#	605822) PMID:26027496
- FYCO1: green, (biallelic; Cataract 18, MIM#610019) PMID:32355443
- MT-TV (mitochondrially encoded tRNA valine): green, (mitochondrial; Mitochondrial disease (MONDO:0044970), MT-TV-related) PMID:9450773 PMID:12056939
- LETM1: green, (biallelic; Childhood-onset neurodegeneration with multisystem involvement due to mitochondrial dysfunction (CONDMIM), MIM#620089) PMID:36055214
- INPP5K: green, (biallelic; Muscular dystrophy, congenital, with cataracts and intellectual disability MIM#617404) PMID:28190456 PMID:28190459
- RGS6: red, (biallelic; Neurodevelopmental disorder, MONDO:0700092, RGS6-related) PMID:38332109 PMID:25525169
- ADAMTSL4: red, (biallelic; ectopia lentis; cataract) PMID:22338190 PMID:20702823
- PEX7: green, (biallelic; Peroxisome biogenesis disorder 2A (Zellweger), MIM# 214110)
- PEX26: green, (biallelic; Peroxisome biogenesis disorder 7A (Zellweger) MIM#614872)
- BCOR: green, (x-linked; Microphthalmia, syndromic 2, MIM# 300166; Oculofaciocardiodental syndrome) PMID:29974297
- SIX6: amber, (biallelic; Optic disc anomalies with retinal and/or macular dystrophy, MIM#	212550) PMID:35693420
- WDR59: amber, (biallelic; Syndromic disease, MONDO:0002254) PMID:41715954
- USP9X (ubiquitin specific peptidase 9 X-linked): green, (x-linked; Intellectual developmental disorder, X-linked 99, syndromic, female-restricted, MIM#	300968) PMID:38099911 PMID:37895297
- CDK9: green, (biallelic; multiple congenital anomalies/dysmorphic syndrome-variable intellectual disability syndrome MONDO:0015160; CHARGE-like syndrome with retinal dystrophy) PMID:40954203 PMID:33640901
- ARCN1: amber, (biallelic; Short stature, rhizomelic, with microcephaly, micrognathia, and developmental delay (MIM#617164)) PMID:35300924
- OCRL (OCRL inositol polyphosphate-5-phosphatase): green, (x-linked; Oculocerebrorenal syndrome MONDO:0010645)
- ADAM17: red, (biallelic; Inflammatory skin and bowel disease) PMID:22010916 PMID:25804906
- GNAS: green, (monoallelic; Disorder of GNAS inactivation MONDO:0800466) PMID:29136292 PMID:26387561
- TMEM70: amber, (biallelic; Mitochondrial complex V (ATP synthase) deficiency, nuclear type 2 MIM#614052) PMID:21147908 PMID:23235116
- EIF2B2: green, (biallelic; leukodystrophy; congenital cataracts) PMID:21484434 PMID:14566705
- CAPN15 (calpain 15): green, (biallelic; Oculogastrointestinal neurodevelopmental syndrome, MIM#	619318) PMID:32885237
- COL9A1: amber, (biallelic; Stickler syndrome, type IV, MIM#614134) PMID:16909383
- GJA3: green, (monoallelic; Cataract 14, multiple types MIM#601885) PMID:10205266 PMID:15286166
- DCLRE1C: red, (biallelic; Omenn syndrome 603554; Severe combined immunodeficiency, Athabascan type 602450)
- JAG1: green, (monoallelic; Alagille syndrome 1, MIM#	118450) PMID:40257159 PMID:37337769
- ERCC8: green, (biallelic; Cockayne syndrome, type A, MIM# 216400)
- ARL2: red, (monoallelic; Microcornea, rod-cone dystrophy, cataract, and posterior staphyloma-1 (MRCS1), MIM#619082) PMID:30945270
- RECQL4: green, (biallelic; Rothmund-Thomson syndrome, type 2, MIM#	268400) PMID:40485636 PMID:37228773
- MIR184: green, (monoallelic; EDICT syndrome, MIM# 614303) PMID:21996275 PMID:22131394
- LIG4: red, (biallelic)
- SEC24C: red, (biallelic; Neurodevelopmental disorder, MONDO:0700092, SEC24C-related) PMID:40131364
- PEX12: green, (biallelic; Peroxisome biogenesis disorder 3A (Zellweger) - MIM#614859)
- PLCG2: red, (unknown)
- SLC2A1 (solute carrier family 2 member 1): green, (monoallelic; GLUT1 deficiency syndrome MONDO:0000188; Stomatin-deficient cryohydrocytosis with neurologic defects, MIM# 608885) PMID:22492876
- ALDH18A1: green, (both monoallelic and biallelic; Cutis laxa, autosomal recessive, type IIIA MIM#219150; Spastic paraplegia 9A, autosomal dominant MIM#601162)
- TONSL: green, (biallelic; Spondyloepimetaphyseal dysplasia, sponastrime type, MIM#	271510) PMID:30773277
- ITGB2: red, (biallelic; Leukocyte adhesion deficiency (MIM# 116920))
- SLC7A8: red, (biallelic; Cataract, MONDO:0005129, SLC7A8-related) PMID:40229141 PMID:31231240
- EED: red, (monoallelic; Cohen-Gibson syndrome) PMID:25787343
- BFSP1: green, (both monoallelic and biallelic; Cataract 33, multiple types, MIM# 611391) PMID:17225135 PMID:26694549
- ADD3: amber, (biallelic; Cerebral palsy, spastic quadriplegic, 3	617008) PMID:23836506
- PEX19: green, (biallelic; Peroxisome biogenesis disorder 12A (Zellweger) MIM#614886)
- COL4A5: green, (x-linked; Alport syndrome 1, X-linked, MIM#	301050) PMID:37162688 PMID:33015404
- INTS1: green, (biallelic; Neurodevelopmental disorder with cataracts, poor growth, and dysmorphic facies, MIM# 618571) PMID:28542170 PMID:30622326
- LSS: green, (biallelic; Cataract 44 MIM#616509) PMID:26200341 PMID:29016354
- CD40LG: red, (x-linked; Immunodeficiency with Hyper-IgM type 1)
- PLOD3: green, (biallelic; Lysyl hydroxylase 3 deficiency, MIM#612394) PMID:18834968 PMID:30463024
- CRYBB2: green, (monoallelic; Cataract 3, multiple types, MIM# 601547) PMID:9158139 PMID:10634616
- GALK1: green, (biallelic; Galactokinase deficiency with cataracts MIM#230200)
- VIM: green, (monoallelic; Cataract 30, pulverulent, MIM# 116300) PMID:26694549
- PEX14: green, (biallelic; Peroxisome biogenesis disorder 8A (Zellweger) MIM#614876)
- IL10RA: red, (biallelic; Inflammatory bowel disease 28, early onset (613148))
- LARGE1: amber, (biallelic; Muscular dystrophy-dystroglycanopathy (congenital with brain and eye anomalies) type A, 6 (MIM# 613154); Muscular dystrophy-dystroglycanopathy (congenital with ) PMID:17436019
- UBE2U: red, (monoallelic; Retinoschisis; cataracts)
- CRYAA: green, (both monoallelic and biallelic; Cataract 9, multiple types, MIM# 604219) PMID:9467006 PMID:11006246
- LMX1B: amber, (monoallelic; Nail-patella syndrome, MIM# 161200)
- VCAN: amber, (monoallelic; Wagner syndrome 1, MIM#	143200) PMID:36333947 PMID:29071374
- DYRK1A: red, (monoallelic; congenital cataracts) PMID:28053047 PMID:25944381
- CENPF: amber, (biallelic; Stromme syndrome, MIM#	243605) PMID:26820108
- CLPB: green, (biallelic; 3-methylglutaconic aciduria, type VIIB, autosomal recessive, MIM#	616271) PMID:37548286 PMID:36074910
- FKRP: amber, (biallelic; Muscular dystrophy-dystroglycanopathy (congenital with brain and eye anomalies) type A, 5; Muscular dystrophy-dystroglycanopathy (congenital with or without men) PMID:30461124 PMID:24139536
- BLTP1: green, (biallelic; Alkuraya-Kucinskas syndrome, MIM#	617822) PMID:29290337
- SIPA1L3: amber, (both monoallelic and biallelic; Cataract 45 MIM#616851) PMID:28951961 PMID:27993984
- AKR1E2: red, (biallelic; Cataract, MONDO:0005129, AKR1E2-related) PMID:26622071 PMID:26622071
- NUP188: green, (biallelic; Sandestig-Stefanova syndrome, 618804; microcephaly) PMID:32021605 PMID:28726809
- ADAMTS10: green, (biallelic; Weill-Marchesani syndrome 1, recessive, MIM#277600) PMID:15368195 PMID:18567016
- TDRD7: green, (biallelic; Cataract 36 613887; glaucoma) PMID:28837160 PMID:21436445
- PSMC3: amber, (biallelic; Deafness, cataract, impaired intellectual development, and polyneuropathy, MIM#619354) PMID:32500975
- HMX1: green, (biallelic; Oculoauricular syndrome, MIM#612109) PMID:18423520 PMID:25574057
- CRYBB1: green, (both monoallelic and biallelic; Cataract 17, multiple types, MIM# 611544) PMID:12360425 PMID:16110300
- ADA: red, (biallelic; Severe combined immunodeficiency due to ADA deficiency	102700)
- SC5D: green, (biallelic; Lathosterolosis, MIM# 607330) PMID:17853487 PMID:12189593
- PEX13: green, (biallelic; Peroxisome biogenesis disorder 11A (Zellweger) (MIM#614883))
- ADAMTS17: green, (biallelic; Weill-Marchesani 4 syndrome, recessive, MIM# 613195) PMID:19836009 PMID:22486325
- WFS1: green, (biallelic; Wolfram syndrome 1, MIM#	222300) PMID:32350710
- CYP51A1: green, (unknown; Congenital cataract; infantile liver disease) PMID:22935719 PMID:26622071
- SH2D1A: red, (unknown)
- GNPAT: green, (biallelic; Rhizomelic chondrodysplasia punctata, type 2, MIM# 222765)
- DYNC1H1: amber, (monoallelic; Cortical dysplasia, complex, with other brain malformations 13, MIM#	614563) PMID:27754416 PMID:27331017
- CRPPA: green, (biallelic; Muscular dystrophy-dystroglycanopathy (congenital with brain and eye anomalies), type A, 7	MIM#614643) PMID:22522421 PMID:22522420
- CRYGS: green, (monoallelic; Cataract 20, multiple types MIM#116100) PMID:34014271 PMID:16141006
- WAS: red, (unknown)
- FOXP3: red, (x-linked; Immunodysregulation, polyendocrinopathy, and enteropathy, X-linked, 304790)
- LRBA: red, (biallelic; Immunodeficiency, common variable, 8, with autoimmunity MIM#614700)
- SLC16A12: green, (monoallelic; Cataract 47, juvenile, with microcornea 612018) PMID:20181839 PMID:21778275
- NDP: green, (x-linked; Norrie disease (MIM# 310600))
- RRAGA (Ras related GTP binding A): amber, (monoallelic; Cataract, MONDO:0005129, RRAGA-related) PMID:27294265
- GBA2: green, (biallelic; Spastic paraplegia 46, autosomal recessive, MIM#	614409) PMID:38334933 PMID:28052128
- CRYBB3: green, (both monoallelic and biallelic; Cataract 22, MIM# 609741) PMID:15914629 PMID:23508780
- FBN1: green, (monoallelic; Marfan syndrome, MIM#	154700; Weill-Marchesani syndrome 2, dominant, MIM#	608328)
- RAB3GAP2: green, (biallelic; Warburg micro syndrome 2, MIM# 614225) PMID:23420520 PMID:20967465
- CRYAB (crystallin alpha B): green, (both monoallelic and biallelic; Cataract 16, multiple types (MIM#613763)) PMID:26402864
- TENM3: amber, (biallelic; Microphthalmia, syndromic 15, MIM#	615145) PMID:36911040 PMID:32799327
- DOCK8: red, (biallelic; Hyper-IgE recurrent infection syndrome 243700) PMID:18060736
- EPHA2: green, (both monoallelic and biallelic; Cataract 6, multiple types, MIM# 116600) PMID:19005574 PMID:19649315
- DPAGT1: green, (biallelic; Congenital disorder of glycosylation, type Ij, MIM# 608093; DPAGT1-CDG MONDO:0011964) PMID:12872255 PMID:22492991
- COL9A2: red, (biallelic; Stickler syndrome, type V, MIM# 614284) PMID:21671392
- CRYBA2: green, (monoallelic; cataract MONDO:0005129) PMID:23508780 PMID:37438446
- ITPA: amber, (biallelic; Epileptic encephalopathy, early infantile, 35, MIM# 616647) PMID:26224535 PMID:30816001
- GEMIN4: green, (biallelic; Neurodevelopmental disorder with microcephaly, cataracts, and renal abnormalities,	617913) PMID:25558065 PMID:27878435
- HPS1: amber, (biallelic; Hermansky-Pudlak syndrome 1 (203300)) PMID:8719678 PMID:27058854
- PEX2: green, (biallelic; Peroxisome biogenesis disorder 5A (Zellweger) MIM#614866)
- NHS: green, (x-linked; Nance-Horan syndrome (MIM# 302350)) PMID:31755796
- TKT: amber, (biallelic; Short stature, developmental delay, and congenital heart defects, MIM#	617044) PMID:27259054
- MBTPS1: green, (biallelic; CAOP syndrome, MIM#	621252; Spondyloepiphyseal dysplasia, Kondo-Fu type, MIM#	618392) PMID:38337829 PMID:38135440
- PIK3R1: amber, (monoallelic; SHORT syndrome, MIM# 269880)
- BFSP2 (beaded filament structural protein 2): green, (monoallelic; Cataract 12, multiple types, MIM# 611597) PMID:10729115 PMID:10739768
- PEX3: green, (biallelic; Peroxisome biogenesis disorder 10A (Zellweger) 614882)
- MVK: green, (biallelic; Mevalonic aciduria, MIM#	610377) PMID:33917151
- AGK: green, (biallelic; Sengers syndrome, MIM#212350; Cataract 38 MIM#614691) PMID:25208612
- B3GLCT: green, (biallelic; Peters-plus syndrome, MIM# 261540) PMID:18798333 PMID:19796186
- POMT2: green, (biallelic)
- BTK: red, (x-linked; X-linked agammaglobulinemia; isolated growth hormone deficiency type III with agammaglobulinemia)
- HPS4 (HPS4 biogenesis of lysosomal organelles complex 3 subunit 2): amber, (biallelic; Hermansky-Pudlak syndrome 4 (614073)) PMID:8719678
- IL2RG: red, (x-linked; Severe combined immunodeficiency, X-linked (300400); Moderate combined immunodeficiency, X-linked (312863))
- DNMBP: green, (biallelic; Cataract 48, MIM#618415) PMID:30290152
- CWC27: amber, (biallelic; Retinitis pigmentosa with or without skeletal anomalies, MIM#	250410) PMID:38840272 PMID:31481716
- GCNT2: green, (biallelic; Cataract 13 with adult i phenotype, OMIM # 116700) PMID:15161861 PMID:27936067
- NSUN2: red, (biallelic; Mental retardation, autosomal recessive 5, MIM# 611091; Severe intellectual disability, microcephaly, postnatal growth retardation, and dysmorphic facial featur) PMID:33084202
- ANAPC1: green, (biallelic; Rothmund Thomson syndrome type 1, OMIM 618625)
- MSMO1: green, (biallelic; Microcephaly, congenital cataract, and psoriasiform dermatitis MIM#616834; MONDO:0014793) PMID:21285510 PMID:24144731
- PRX (periaxin): green, (monoallelic; Cataract, MONDO:0005129, PRX-related) PMID:41230902 PMID:36161833
- WRN: green, (biallelic; Werner syndrome, MIM# 277700; MONDO:0010196) PMID:28476236 PMID:8602509
- DHCR7: green, (biallelic; Smith-Lemli-Opitz syndrome, MIM#270400) PMID:18076100 PMID:9880216
- EBP: green, (x-linked; Chondrodysplasia punctata, X-linked dominant, MIM#	302960; MEND syndrome, MIM#	300960) PMID:33147667 PMID:29851033
- NF2: green, (monoallelic; Neurofibromatosis, type 2 (MIM# 101000))
- OAT: green, (biallelic; Gyrate atrophy of choroid and retina with or without ornithinemia MIM#258870) PMID:22674428 PMID:11297489
- IARS2 (isoleucyl-tRNA synthetase 2, mitochondrial): green, (biallelic; Cataracts, growth hormone deficiency, sensory neuropathy, sensorineural hearing loss, and skeletal dysplasia, MIM#	616007) PMID:39994538 PMID:36704128
- RET: red, (monoallelic)
- EPCAM: red, (both monoallelic and biallelic; Congenital diarrhoea 5 with tufting enteropathy; Lynch syndrome) PMID:30461124
- MYH9: green, (monoallelic; Macrothrombocytopenia and granulocyte inclusions with or without nephritis or sensorineural hearing loss, MIM# 155100) PMID:40534807
- PANK4: amber, (monoallelic; Cataract 49, MIM# 619593; Congenital posterior cataract) PMID:30585370
- MIR204: green, (monoallelic; Retinal dystrophy and iris coloboma with or without cataract (MIM#616722)) PMID:26056285 PMID:37321975
- TELO2: green, (biallelic; You-Hoover-Fong syndrome, MIM#	616954) PMID:37215500 PMID:36797513
- SLC37A4: red, (unknown)
- TFAP2A: green, (monoallelic; Branchiooculofacial syndrome, MIM# 113620) PMID:36263936
- CTDP1: green, (biallelic; Congenital cataracts, facial dysmorphism, and neuropathy, MIM# 604168) PMID:14517542 PMID:24690360
- GJA8: green, (monoallelic; Cataract 1, multiple types, MIM# 116200; Microphthalmia) PMID:30498267 PMID:29464339
- CD3G: red, (unknown; Immunodeficiency 17, CD3 gamma deficient) PMID:31921117
- CYBB: red, (x-linked; Chronic granulomatous disease; immunodeficiency 34 with mycobacteriosis)
- CHMP4B: green, (monoallelic; Cataract 31, multiple types MIM#605387) PMID:34722561 PMID:17701905
- MT-TH: green, (mitochondrial; Mitochondrial disease (MONDO:0044970), MT-TH-related) PMID:12682337 PMID:14967777
- HSF4 (heat shock transcription factor 4): green, (both monoallelic and biallelic; Cataract 5, multiple types, 116800) PMID:31815953 PMID:29243736
- MT-TS2: green, (mitochondrial; Mitochondrial disease (MONDO:0044970), MT-TS2-related) PMID:9792552 PMID:10090882
- ERCC6: green, (biallelic; Cockayne syndrome, type B, MIM#133540; Cerebrooculofacioskeletal syndrome 1, MIM#214150)
- VPS13B: green, (biallelic; Cohen syndrome, MIM#	216550) PMID:40813981 PMID:37901634
- POMGNT1: green, (biallelic; Muscular dystrophy-dystroglycanopathy (congenital with brain and eye anomalies), type A, 3	253280) PMID:38137617 PMID:28765568
- CRYBA1: green, (monoallelic; Cataract 10, multiple types, MIM# 600881) PMID:9788845 PMID:14598164
- NCF4 (neutrophil cytosolic factor 4): red, (unknown)
- HPS6: amber, (biallelic; Hermansky-Pudlak syndrome 6 (614075)) PMID:8719678
- ZEB2: amber, (monoallelic; Mowat-Wilson syndrome, MIM#	235730) PMID:36676725 PMID:25899569
- RAB18: green, (biallelic; Warburg micro syndrome 3, MIM# 614222) PMID:11237903 PMID:23420520
- CYBA: red, (biallelic; Chronic granulomatous disease)
- LONP1: green, (biallelic; CODAS syndrome MIM# 600373)
- TRNT1 (tRNA nucleotidyl transferase 1): green, (biallelic; Sideroblastic anemia with B-cell immunodeficiency, periodic fevers, and developmental delay, MIM#	616084) PMID:36937953 PMID:34864912
- NACC1: green, (monoallelic; Neurodevelopmental disorder with epilepsy, cataracts, feeding difficulties, and delayed brain myelination delayed brain myelination (MIM# 617393))
- EPG5: green, (biallelic; Vici syndrome, MIM# 242840) PMID:23222957 PMID:26917586
- CPAMD8: green, (biallelic; Anterior segment dysgenesis 8, MIM#	617319) PMID:39747279 PMID:32085876
- MAF: green, (monoallelic; Cataract 21, multiple types, MIM# 610202; Ayme-Gripp syndrome, MIM# 601088) PMID:38927621
- RIC1: amber, (biallelic; CATIFA syndrome, MIM#	618761) PMID:27878435 PMID:31932796
- FOSL2: green, (monoallelic; Aplasia cutis-enamel dysplasia syndrome, MIM# 620789) PMID:36197437
- GLS: amber, (monoallelic; Infantile cataract, skin abnormalities, glutamate excess, and impaired intellectual development MONDO:0032685) PMID:30239721
- POLG: green, (both monoallelic and biallelic; POLG-related disorders) PMID:20301791 PMID:29358615
- FOXE3: green, (monoallelic; Anterior segment dysgenesis 2, multiple subtypes, MIM# 610256; Cataract 34, multiple types, MIM# 612968)
- RAB3GAP1: green, (biallelic; Warburg micro syndrome 1, MIM# 600118; Martsolf syndrome 2, MIM#	619420) PMID:15696165 PMID:20512159
- PARK7 (Parkinsonism associated deglycase): green, (biallelic; Parkinson disease 7, autosomal recessive early-onset, MIM#	606324) PMID:40127637 PMID:31028127
- GUCY2C: red, (unknown; Diarrhea 6, 614616; Meconium ileus, 614665)
- ERCC5 (ERCC excision repair 5, endonuclease): green, (biallelic; Xeroderma pigmentosum, group G/Cockayne syndrome, MIM#	278780) PMID:33766032 PMID:32557569
- ABHD12: green, (biallelic; Polyneuropathy, hearing loss, ataxia, retinitis pigmentosa, and cataract, MIM# 612674) PMID:32077159 PMID:29571850
- VPS4A (vacuolar protein sorting 4 homolog A): green, (monoallelic; CIMDAG syndrome MIM# 619273) PMID:33186545
- COL18A1: green, (biallelic; Knobloch syndrome, type 1 MIM# 267750)
